GO term: complement component C1q complex
Species: Homo sapiens
Database: Gene Ontology annotations
Description: A protein-containing complex composed of six subunits of each of the three homologous polypeptide chains C1QA, C1QB, and C1QB. It is a subunit of the complement C1 complex. In addition to complement activation, C1q appears to have roles in homeostasis and cellular development, superoxide (O2-) production by neutrophils, blood coagulation and neurological synapse pruning.
Identifier: GO:0062167
Synonyms: C1q; Complement 1q
Parent terms: is a extracellular protein-containing complex
Aspect: cellular component
Evidence codes: IDA direct assay; IPI physical interaction

Genes annotated directly (3):
- C1QA (complement C1q A chain): part of, IDA PMID:24626930; IPI PMID:29449492
- C1QB (complement C1q B chain): part of, IDA PMID:24626930; IPI PMID:29449492
- C1QC (complement C1q C chain): part of, IDA PMID:24626930; IPI PMID:29449492
